Gene set: GOBP_BROWN_FAT_CELL_DIFFERENTIATION
Species: Homo sapiens
Database: MSigDB 2026.2.Hs, GO biological process
Description: brown fat cell differentiation
Exact source: GO:0050873

Members (38):
ADIG, ADIPOQ, BCAT2, BMP7, CBX4, CEBPB, EHMT1, EP300, FFAR4, FLCN, FNDC5, FTO, HNRNPU, INS, LEP, METRNL, MIR128-1, NAPEPLD, OVOL2, PIM1, PIN1, PPARG, PPARGC1A, PRDM16, PTGS2,
RREB1, SIRT1, SIX1, SLC39A13, SLC7A10, SOX13, TFE3, TRPV4, UCP1, VSTM2A, YTHDC1, ZBTB7B, ZNF516
